Phenotype: midbrain hindbrain boundary constriction
Species: Danio rerio
Database: ZFIN single-gene phenotypes, by affected structure or process
Description: A portion of tissue that is the deepest point of the fold of the midbrain hindbrain boundary. In zebrafish the midbrain hindbrain boundary constriction (MHBC) is formed soon after neural tube closure. The MHBC is formed by the bending of the basal side of the neuroepithelium.
Identifier: ZFA:0007125
Synonyms: MHBC
Parent terms: is a anatomical entity; is a portion of tissue; part of midbrain hindbrain boundary
Aspect: zebrafish anatomy

Genes whose perturbation gives this phenotype (6):
- calm1a (calmodulin 1a): (increased angle to midbrain hindbrain boundary constriction) WT + MO1-calm1a + MO4-tp53 ZDB-PUB-170204-10; (cell increased length) WT + MO1-calm1a + MO4-tp53 ZDB-PUB-170204-10
- f2 (coagulation factor II, thrombin): (absent) WT + MO1-f2 ZDB-PUB-090518-21
- lamc1 (laminin subunit gamma 1): (epithelial cell morphogenesis process quality) lamc1<m86/m86> ZDB-PUB-181012-11; (midbrain-hindbrain boundary morphogenesis process quality) lamc1<m86/m86> ZDB-PUB-181012-11
- ppp1r12a (protein phosphatase 1, regulatory subunit 12A): (cell decreased length) WT + MO2-ppp1r12a ZDB-PUB-170204-10
- ptk2ab (protein tyrosine kinase 2ab): (epithelial cell morphogenesis process quality) AB + MO4-tp53 + MO5-ptk2ab ZDB-PUB-181012-11; (midbrain-hindbrain boundary morphogenesis process quality) AB + MO4-tp53 + MO5-ptk2ab ZDB-PUB-181012-11; (basal region structure) AB + MO4-tp53 + MO5-ptk2ab ZDB-PUB-181012-11; 1 more
- wnt5b (wingless-type MMTV integration site family, member 5b): (basal region increased width) AB + MO2-wnt5b + MO4-tp53 ZDB-PUB-181012-11; (midbrain-hindbrain boundary morphogenesis process quality) AB + MO2-wnt5b + MO4-tp53 ZDB-PUB-181012-11; (epithelial cell morphogenesis process quality) AB + MO2-wnt5b + MO4-tp53 ZDB-PUB-181012-11; 1 more
